Organism: Nakaseomyces glabratus CBS 138
Source: Gene Ontology annotations
Aspect: cellular component
Evidence codes: IDA direct assay; IEA electronic annotation; IGI genetic interaction; ISA sequence alignment; ISO sequence orthology

Genes annotated directly (69):
- PST3: located in, IDA PMID:21085892
- TRR1 (thioredoxin-disulfide reductase TRR1): located in, IDA PMID:37105080
- CYS4 (cystathionine beta-synthase CYS4): located in, IDA PMID:21085892
- TKL1 (transketolase TKL1): located in, IDA PMID:21085892
- GLK1: located in, IDA PMID:21085892
- TRX2 (thioredoxin TRX2): located in, IDA PMID:37105080
- CTA1 (catalase A): located in, IDA PMID:21085892
- CAGL0G03883g: located in, IDA PMID:21085892
- TIF1: located in, IDA PMID:21085892
- CAGL0E05984g: located in, IDA PMID:21085892
- SOD1 (superoxide dismutase SOD1): located in, IDA PMID:21085892; IDA PMID:25479837
- TDH3 (glyceraldehyde-3-phosphate dehydrogenase (phosphorylating) TDH3): located in, IDA PMID:21085892
- PEX5 (Pex5p): located in, ISO PMID:16978390
- CAGL0B01100g: located in, IDA PMID:21085892
- IDP2 (isocitrate dehydrogenase (NADP(+)) IDP2): located in, IDA PMID:21085892
- ACT1 (actin): located in, IDA PMID:21085892
- HSP60 (chaperone ATPase HSP60): located in, IDA PMID:21085892
- PEX6 (AAA family ATPase peroxin 6): located in, ISO PMID:16978390
- ADH1 (alcohol dehydrogenase ADH1): located in, IDA PMID:21085892
- CAGL0J00451g: located in, IDA PMID:21085892
- CDC48 (AAA family ATPase CDC48): located in, IDA PMID:21085892
- GND1 (phosphogluconate dehydrogenase (decarboxylating) GND1): located in, IDA PMID:21085892
- GRE2(A): located in, IDA PMID:21085892
- PGI1 (glucose-6-phosphate isomerase): located in, IDA PMID:21085892
- PEX7 (Pex7p): located in, ISO PMID:16978390
- YHB1 (flavohemoglobin): located in, IDA PMID:21085892
- FBA1 (fructose-bisphosphate aldolase FBA1): located in, IDA PMID:21085892
- BMH1(A): located in, IDA PMID:21085892
- SSB1 (Hsp70 family ATPase SSB1): located in, IDA PMID:21085892; IEA
- AHP1 (thioredoxin peroxidase AHP1): located in, IDA PMID:21085892
- HSP31 (HSP31): located in, IDA PMID:21085892
- ENO1 (phosphopyruvate hydratase ENO1): located in, IDA PMID:21085892
- TRR2 (thioredoxin-disulfide reductase TRR2): located in, IDA PMID:37105080
- UTR4 (putative acireductone synthase UTR4): located in, IDA PMID:21085892
- PST2: located in, IDA PMID:21085892
- MSN2 (stress-responsive transcriptional activator MSN2): located in, IDA PMID:18547390
- PEX21 (Pex21p): located in, ISO PMID:16978390
- ATP2 (F1F0 ATP synthase subunit beta): located in, IDA PMID:21085892
- SPE3 (spermidine synthase): located in, IDA PMID:21085892
- PGK1 (phosphoglycerate kinase): located in, IDA PMID:21085892
- EFB1 (translation elongation factor 1 subunit beta): located in, IDA PMID:21085892
- COF1 (cofilin): located in, IDA PMID:21085892
- IDH2 (isocitrate dehydrogenase (NAD(+)) IDH2): located in, IDA PMID:21085892
- CAGL0G07271g: located in, IDA PMID:21085892
- SSE1: located in, IDA PMID:21085892
- TAL1 (sedoheptulose-7-phosphate:D-glyceraldehyde-3-phosphate transaldolase TAL1): located in, IDA PMID:21085892
- ASC1 (40S ribosomal protein RACK1 ASC1): located in, IDA PMID:21085892
- PYK1: located in, IDA PMID:21085892
- GPM1 (phosphoglycerate mutase GPM1): located in, IDA PMID:21085892
- PEX19 (Pex19p): located in, ISO PMID:16978390
- PDC1 (indolepyruvate decarboxylase 1): located in, IDA PMID:21085892
- CAGL0L00649g: located in, IDA PMID:21085892
- CAGL0K06831g: located in, IDA PMID:21085892
- ACO1 (aconitate hydratase ACO1): located in, IDA PMID:21085892
- LSP1 (lipid-binding protein LSP1): located in, IDA PMID:21085892
- GPD2 (glycerol-3-phosphate dehydrogenase (NAD(+)) GPD2): located in, IDA PMID:21085892
- CPR1 (peptidylprolyl isomerase CPR1): located in, IDA PMID:21085892
- CAGL0I05874g: located in, IDA PMID:21085892
- ZWF1 (glucose-6-phosphate dehydrogenase): located in, IDA PMID:21085892
- MSN4 (stress-responsive transcriptional activator MSN4): located in, IDA PMID:18547390
- TPI1 (triose-phosphate isomerase TPI1): located in, IDA PMID:21085892
- HSP12 (lipid-binding protein HSP12): located in, IDA PMID:21085892
- SSA1: located in, IDA PMID:21085892
- CAGL0A03168g: located in, IDA PMID:21085892
- CCP1 (cytochrome-c peroxidase): located in, IDA PMID:21085892
- CAGL0K03289g: located in, IDA PMID:21085892
- IPP1 (inorganic diphosphatase IPP1): located in, IDA PMID:21085892
- SSA3: located in, IDA PMID:21085892
- URA3 (orotidine-5'-phosphate decarboxylase): located in, IGI with SGD:S000000747 PMID:8181748; ISA PMID:8181748

Genes annotated directly: located in, IEA (16):
CAGL0A04675g, CAGL0C03630g, CAGL0C04301g, CAGL0F04829g, CAGL0G03399g, CAGL0I04950g, CAGL0J00693g, CAGL0J11660g, CAGL0K06699g, CAGL0L02277g, CAGL0L03410g, CAGL0M03729g, GPX2, LEU2, SKY1, SSB2

Further genes annotated to more specific terms (8):
CAGL0A00363g, CAGL0A03278g, CCT8, CAGL0G06908g, CAGL0K09416g, CAGL0M05885g, CAGL0G08272g, CAGL0L04026g

GO term: cytosol
The part of the cytoplasm that does not contain organelles but which does contain other particulate matter, such as protein complexes.
Identifier: GO:0005829
Parent terms: is a cellular anatomical structure; part of cytoplasm
Child terms with annotated genes: chaperonin-containing T-complex (3); 3-isopropylmalate dehydratase complex (1); cytosolic ribosome (1); Las1 complex (1); sulfurtransferase complex (2)
